Organism: Candida parapsilosis CDC317
Source: Gene Ontology annotations
Aspect: biological process
Evidence codes: IEA electronic annotation

Genes annotated directly (1):
- CPAR2_808640 (uncharacterized protein): acts upstream of or within, IEA

GO term: L-tyrosine transmembrane import into vacuole
The directed movement of L-tyrosine into the vacuole across the vacuolar membrane.
Identifier: GO:0090514
Parent terms: is a tyrosine transport; is a amino acid transmembrane import into vacuole; is a L-alpha-amino acid transmembrane transport
